Organism: Homo sapiens
Source: CellMarker 2.0
Tissue: Undefined
Condition: Undefined

Marker genes (3):
- CD163 (CD163 molecule): experiment (PMID 31591378)
- LYVE1 (lymphatic vessel endothelial hyaluronan receptor 1): experiment (PMID 31591378)
- Stabilin-1: experiment (PMID 31591378)

Cell type: Tumor‐associated macrophage (TAM), Undefined, Undefined
Papers: ADP secreted by dying melanoma cells mediates chemotaxis and chemokine secretion of macrophages via the purinergic receptor P2Y12. Cell death & disease 2019 (PMID 31591378)
